Organism: Saccharomyces cerevisiae S288C
Source: Alliance of Genome Resources disease annotations
Evidence codes: IEA electronic annotation

Associated genes (14):
- HMX1 (Hmx1p): marker via orthology, IEA based on Hmox1 (Rno)
- CTA1 (catalase A): marker via orthology, IEA based on Cat (Rno)
- YUH1 (ubiquitin-specific protease YUH1): marker via orthology, IEA based on Uchl1 (Rno)
- PLC1 (phosphatidylinositol phospholipase C): implicated via orthology, IEA based on norpA (Dme)
- PEP4 (proteinase A): implicated via orthology, IEA based on Ren (Rno)
- AQY1 (Aqy1p): marker via orthology, IEA based on Aqp4 (Rno)
- ABF2 (DNA-binding protein ABF2): implicated via orthology, IEA based on Hmgb1 (Rno)
- CPT1 (diacylglycerol cholinephosphotransferase): implicated via orthology, IEA based on bbc (Dme)
- MGM1 (dynamin-related GTPase MGM1): marker via orthology, IEA based on Opa1 (Rno)
- PSD1 (phosphatidylserine decarboxylase 1): implicated via orthology, IEA based on Pisd (Dme)
- SOD2 (superoxide dismutase SOD2): implicated via orthology, IEA based on SOD2 (Hsa) | marker via orthology, IEA based on Sod2 (Rno)
- GLN1 (glutamate--ammonia ligase): marker via orthology, IEA based on Glul (Rno)
- YFH1 (ferroxidase): implicated via orthology, IEA based on FXN (Hsa)
- CTT1 (catalase T): marker via orthology, IEA based on Cat (Rno)

Further genes annotated to more specific terms (147):
- IDH2 (isocitrate dehydrogenase (NAD(+)) IDH2)
- PCT1 (choline-phosphate cytidylyltransferase)
- YHC3 (amino acid transporter YHC3)
- SOD1 (superoxide dismutase SOD1)
- BAP2 (branched-chain amino acid permease BAP2)
- TIM44 (protein translocase subunit TIM44)
- GCY1 (glycerol 2-dehydrogenase (NADP(+)) GCY1)
- GPX1 (glutathione peroxidase GPX1)
- IDH1 (isocitrate dehydrogenase (NAD(+)) IDH1)
- HTS1 (histidine--tRNA ligase)
- AVT7 (Avt7p)
- CCA1 (tRNA adenylyltransferase)
- CIT2 (citrate (Si)-synthase CIT2)
- NHP10 (Nhp10p)
- JNM1 (Jnm1p)
- HYR1 (peroxiredoxin HYR1)
- CCH1 (calcium channel protein CCH1)
- NPL3 (mRNA-binding protein NPL3)
- TUB2 (beta-tubulin)
- AVT6 (aspartate/glutamate transporter)
- ATP6 (F1F0 ATP synthase subunit a)
- KIP1 (Kip1p)
- MMP1 (S-methylmethionine permease MMP1)
- RAD26 (DNA-dependent ATPase RAD26)
- PDR17 (phosphatidylinositol transporter)
- PUT4 (proline permease PUT4)
- YJR096W (aldo-keto reductase superfamily protein)
- AYR1 (acylglycerone-phosphate reductase)
- YHP1 (Yhp1p)
- GAP1 (amino acid permease GAP1)
- GPA2 (guanine nucleotide-binding protein subunit alpha)
- FAA1 (long-chain fatty acid-CoA ligase FAA1)
- CRN1 (coronin)
- SFK1 (Sfk1p)
- PEP8 (retromer subunit PEP8)
- SCO1 (Cu-binding protein SCO1)
- IMD3 (IMP dehydrogenase IMD3)
- PDR16 (phosphatidylinositol transporter)
- NTE1 (lysophospholipase)
- MET13 (methylenetetrahydrofolate reductase (NAD(P)H) MET13)
- NGK1 (hexokinase)
- ALP1 (arginine permease ALP1)
- TEC1 (Tec1p)
- SAM3 (bifunctional polyamine/amino acid permease SAM3)
- ELO1 (fatty acid elongase ELO1)
- CAN1 (arginine permease CAN1)
- NMA111 (Nma111p)
- TDH1 (glyceraldehyde-3-phosphate dehydrogenase (phosphorylating) TDH1)
- MAM3 (Mam3p)
- RER2 (ditrans,polycis-polyprenyl diphosphate synthase)
- ELO3 (fatty acid elongase ELO3)
- MET12 (methylenetetrahydrofolate reductase (NAD(P)H) MET12)
- CWC27 (putative peptidylprolyl isomerase CWC27)
- GTT2 (glutathione transferase GTT2)
- PKC1 (protein kinase C)
- MGT1 (methylated-DNA--protein-cysteine methyltransferase)
- GPI16 (GPI-anchor transamidase subunit GPI16)
- YHB1 (flavohemoglobin)
- TEP1 (putative phosphatidylinositol-3,4,5-trisphosphate 3-phosphatase)
- FAA3 (long-chain fatty acid-CoA ligase FAA3)
- SGF29 (Sgf29p)
- HXK1 (hexokinase 1)
- LTP1 (tyrosine protein phosphatase LTP1)
- GNP1 (glutamine permease GNP1)
- FMS1 (polyamine oxidase)
- PRP3 (U4/U6-U5 snRNP complex subunit PRP3)
- ERG11 (sterol 14-demethylase)
- NPP1 (nucleotide diphosphatase/phosphodiesterase NPP1)
- YLL053C (uncharacterized protein)
- GLK1 (glucokinase)
- YOP1 (Yop1p)
- NTF2 (Ran GTPase-binding protein NTF2)
- IMD4 (IMP dehydrogenase IMD4)
- BRR2 (ATP-dependent RNA helicase BRR2)
- PRP4 (U4/U6-U5 snRNP complex subunit PRP4)
- PRP16 (DEAH-box RNA helicase PRP16)
- RRP4 (exosome non-catalytic core subunit RRP4)
- GPX2 (glutathione peroxidase GPX2)
- ATG8 (ubiquitin-like protein ATG8)
- PRS2 (ribose phosphate diphosphokinase subunit PRS2)
- HXK2 (hexokinase 2)
- SCO2 (putative thioredoxin peroxidase SCO2)
- GPA1 (guanine nucleotide-binding protein subunit alpha)
- ATG7 (Atg7p)
- PTP3 (tyrosine protein phosphatase PTP3)
- YPR1 (trifunctional aldehyde reductase/carbonyl reductase (NADPH)/glucose 1-dehydrogenase (NADP(+)) YPR1)
- CIN2 (GTPase-activating protein CIN2)
- ASN2 (asparagine synthase (glutamine-hydrolyzing) 2)
- PRS3 (ribose phosphate diphosphokinase subunit PRS3)
- NMA2 (nicotinamide-nucleotide adenylyltransferase NMA2)
- NPP2 (nucleotide diphosphatase/phosphodiesterase NPP2)
- ACO1 (aconitate hydratase ACO1)
- ENV9 (Env9p)
- IZH3 (Izh3p)
- HST1 (histone deacetylase HST1)
- SRT1 (ditrans,polycis-polyprenyl diphosphate synthase)
- AGP2 (Agp2p)
- IZH2 (PAQR-type receptor)
- POR1 (porin POR1)
- DIP5 (dicarboxylic amino acid permease)
- IME2 (protein kinase IME2)
- TDH2 (glyceraldehyde-3-phosphate dehydrogenase (phosphorylating) TDH2)
- ASN1 (asparagine synthase (glutamine-hydrolyzing) 1)
- IZH1 (PAQR-type receptor)
- MHT1 (S-adenosylmethionine-homocysteine S-methyltransferase MHT1)
- ARA1 (D-arabinose 1-dehydrogenase (NAD(P)(+)) ARA1)
- FZO1 (mitofusin)
- SSA1 (Hsp70 family ATPase SSA1)
- TDH3 (glyceraldehyde-3-phosphate dehydrogenase (phosphorylating) TDH3)
- BOR1 (Bor1p)
- POR2 (putative porin POR2)
- SSO1 (syntaxin)
- SSA2 (Hsp70 family chaperone SSA2)
- PDA1 (pyruvate dehydrogenase (acetyl-transferring) subunit E1 alpha)
- ECM38 (gamma-glutamyltransferase)
- SSA4 (Hsp70 family chaperone SSA4)
- GLR1 (glutathione-disulfide reductase GLR1)
- VPS30 (beclin 1)
- PRS4 (ribose phosphate diphosphokinase subunit PRS4)
- YPT6 (Rab family GTPase YPT6)
- KIN3 (serine/threonine protein kinase KIN3)
- ELO2 (fatty acid elongase ELO2)
- IMD2 (IMP dehydrogenase IMD2)
- FAA4 (long-chain fatty acid-CoA ligase FAA4)
- STE4 (G protein subunit beta)
- CIN8 (kinesin motor protein CIN8)
- SIR2 (NAD-dependent histone deacetylase SIR2)
- AGP3 (amino acid permease AGP3)
- HDA1 (histone deacetylase HDA1)
- GLO1 (lactoylglutathione lyase GLO1)
- PTP1 (tyrosine protein phosphatase PTP1)
- NMA1 (nicotinamide-nucleotide adenylyltransferase NMA1)
- PRP6 (U4/U6-U5 snRNP complex subunit PRP6)
- MRS6 (GTPase-activating protein MRS6)
- ARH1 (NADPH-adrenodoxin reductase)
- AGP1 (amino acid transporter AGP1)
- CCT2 (chaperonin-containing T-complex subunit CCT2)
- YVC1 (Yvc1p)
- SCH9 (serine/threonine protein kinase SCH9)
- CIT1 (citrate (Si)-synthase CIT1)
- EMI2 (putative glucokinase)
- PRP8 (U4/U6-U5 snRNP complex subunit PRP8)
- BCK1 (mitogen-activated protein kinase kinase kinase BCK1)
- SSA3 (Hsp70 family ATPase SSA3)
- PRP31 (U4/U6-U5 snRNP complex subunit PRP31)
- RAD3 (TFIIH/NER complex ATP-dependent 5'-3' DNA helicase subunit RAD3)
- BAP3 (amino acid transporter BAP3)

Disease: retinal disease
An eye disease that is located in the retina.
Identifier: DOID:5679
Synonyms: retinal diseases; RETINAL DISORDER; RETINAL DISORDERS
Parent terms: is a eye disease
Child terms with annotated genes: Aland Island eye disease (1); Bietti crystalline corneoretinal dystrophy (1); foveal hypoplasia 2 (2); fundus albipunctatus (2); retinopathy of prematurity (1); Leber congenital amaurosis (8); retinal vascular disease (40); retinal detachment (2); retinal degeneration (109); night blindness (7); Retinal Neoplasms (3); Retinal Dysplasia (2); neovascular inflammatory vitreoretinopathy (2)
